V(D)J recombination
Gallus gallus, Gene Ontology annotations

The process in which immune receptor V, D, and J, or V and J gene segments, depending on the specific receptor, are recombined within a single locus utilizing the conserved heptamer and nonomer recombination signal sequences (RSS).

Identifier: GO:0033151
Synonyms: V(D)J joining; V-D-J joining; V-D-J recombination; V-J joining; V-J recombination
Parent terms: is a somatic diversification of immune receptors via germline recombination within a single locus
Child terms with annotated genes: immunoglobulin V(D)J recombination (6)
Aspect: biological process
Evidence codes: IBA biological aspect of ancestor; IEA electronic annotation; ISS sequence or structural similarity

Genes annotated directly (3):
- RAG2 (recombination activating gene 2): involved in, IBA; IEA; ISS
- RAG1 (recombination activating 1): involved in, IEA; IBA; ISS
- LIG4 (DNA ligase 4): involved in, IEA

Further genes annotated to more specific terms (5):
NHEJ1, PRKDC, SMC4, XRCC4, YY2
